AKT3 (AKT serine/threonine kinase 3)
Homo sapiens, KEA3, PhosphoNetworks.rawKSI library

Content: substrates found on protein microarrays (PhosphoNetworks)

Substrates (53):
- ABI2 (abl interactor 2)
- AHNAK (AHNAK nucleoprotein)
- BUB3 (BUB3 mitotic checkpoint protein)
- CD99L2 (CD99 molecule like 2)
- CDK2AP1 (cyclin dependent kinase 2 associated protein 1)
- CHIC2 (cysteine rich hydrophobic domain 2)
- CSRP3 (cysteine and glycine rich protein 3)
- CTTN (cortactin)
- DCP1A (decapping mRNA 1A)
- DDX42 (DEAD-box helicase 42)
- EIF4A2 (eukaryotic translation initiation factor 4A2)
- EIF4B (eukaryotic translation initiation factor 4B)
- EIF4H (eukaryotic translation initiation factor 4H)
- FARS2 (phenylalanyl-tRNA synthetase 2, mitochondrial)
- FGR (FGR proto-oncogene, Src family tyrosine kinase)
- FOXI1 (forkhead box I1)
- FOXP4 (forkhead box P4)
- GFI1 (growth factor independent 1 transcriptional repressor)
- GNA12 (G protein subunit alpha 12)
- HDAC7 (histone deacetylase 7)
- KHDRBS2 (KH RNA binding domain containing, signal transduction associated 2)
- LINC00471 (long independently transcribed non-coding RNA 471)
- MCM8 (minichromosome maintenance 8 homologous recombination repair factor)
- MLX (MAX dimerization protein MLX)
- MTA1 (metastasis associated 1)
- NACC2 (NACC family member 2)
- NCBP2 (nuclear cap binding protein subunit 2)
- NFATC4 (nuclear factor of activated T cells 4)
- OLIG3 (oligodendrocyte transcription factor 3)
- OTUD7B (OTU deubiquitinase 7B)
- PABPC1 (poly(A) binding protein cytoplasmic 1)
- PGM1 (phosphoglucomutase 1)
- PINX1 (PIN2 (TERF1) interacting telomerase inhibitor 1)
- POP7 (POP7 ribonuclease P/MRP subunit)
- PPP5C (protein phosphatase 5 catalytic subunit)
- PRKACA (protein kinase cAMP-activated catalytic subunit alpha)
- PTBP1 (polypyrimidine tract binding protein 1)
- R3HDM2 (R3H domain containing 2)
- RAN (RAN, member RAS oncogene family)
- RBM42 (RNA binding motif protein 42)
- RHOXF2 (Rhox homeobox family member 2)
- SAP18 (Sin3A associated protein 18)
- SNRNP70 (small nuclear ribonucleoprotein U1 subunit 70)
- SNUPN (snurportin 1)
- SOX10 (SRY-box transcription factor 10)
- SOX9 (SRY-box transcription factor 9)
- UBE2C (ubiquitin conjugating enzyme E2 C)
- UHMK1 (U2AF homology motif kinase 1)
- ZDHHC21 (zDHHC palmitoyltransferase 21)
- ZFP90 (ZFP90 zinc finger protein)
- ZNF263 (zinc finger protein 263)
- ZNF334 (zinc finger protein 334)
- ZNF671 (zinc finger protein 671)
